Organism: Xenopus tropicalis
Source: Gene Ontology annotations
Aspect: biological process
Evidence codes: IBA biological aspect of ancestor; IEA electronic annotation

Genes annotated directly: acts upstream of or within, IEA (9):
mcm10, mcm2, mcm3, mcm4, mcm6, mcm6.2, prim1, prim2, zmcm3

Genes annotated directly: acts upstream of or within, IEA | involved in, IBA (5):
- mcm5 (minichromosome maintenance complex component 5)
- cdc45 (cell division cycle 45)
- mcm7 (minichromosome maintenance complex component 7)
- topbp1 (DNA topoisomerase II binding protein 1)
- cdc6 (cell division cycle 6)

Genes annotated directly: involved in, IBA (8):
gins3 noc3l orc1 orc3 orc4 orc5 orc6 pola2

Further genes annotated to more specific terms (1):
pola1

GO term: DNA replication initiation
The process in which DNA-dependent DNA replication is started; it begins when specific sequences, known as origins of replication, are recognized and bound by the origin recognition complex, followed by DNA unwinding.
Identifier: GO:0006270
Synonyms: DNA-dependent DNA replication initiation
Parent terms: is a DNA metabolic process; part of DNA-templated DNA replication
Child terms with annotated genes: cell cycle DNA replication initiation (4)
